Set: TG(18:1(11Z)/20:4(8Z,11Z,14Z,17Z)/22:5(7Z,10Z,13Z,16Z,19Z))
Species: Homo sapiens
Database: Harmonizome dataset HMDB Metabolites of Enzymes
Link: http://www.hmdb.ca/metabolites/HMDB49615
Set type: metabolite
Association: protein-metabolite associations by manual literature curation
Measurement: association by literature curation

Genes (34):
- PNLIPRP2 (pancreatic lipase related protein 2 (gene/pseudogene))
- CPT1B (carnitine palmitoyltransferase 1B)
- CPT1A (carnitine palmitoyltransferase 1A)
- CEL (carboxyl ester lipase)
- PNLIP (pancreatic lipase)
- LIPF (lipase F, gastric type)
- DGAT2 (diacylglycerol O-acyltransferase 2)
- MTTP (microsomal triglyceride transfer protein)
- APOA5 (apolipoprotein A5)
- MOGAT3 (monoacylglycerol O-acyltransferase 3)
- SLC27A1 (solute carrier family 27 member 1)
- APOB (apolipoprotein B)
- CD36 (CD36 molecule (CD36 blood group))
- MOGAT1 (monoacylglycerol O-acyltransferase 1)
- CPT2 (carnitine palmitoyltransferase 2)
- LIPC (lipase C, hepatic type)
- MOGAT2 (monoacylglycerol O-acyltransferase 2)
- PLB1 (phospholipase B1)
- LIPG (lipase G, endothelial type)
- MGLL (monoglyceride lipase)
- LPL (lipoprotein lipase)
- DGAT1 (diacylglycerol O-acyltransferase 1)
- APOE (apolipoprotein E)
- PNLIPRP1 (pancreatic lipase related protein 1)
- APOA4 (apolipoprotein A4)
- P4HB (prolyl 4-hydroxylase subunit beta)
- PNPLA4 (patatin like domain 4, phospholipase and triacylglycerol lipase)
- LIPE (lipase E, hormone sensitive type)
- CETP (cholesteryl ester transfer protein)
- CES1 (carboxylesterase 1)
- PNPLA3 (patatin like domain 3, 1-acylglycerol-3-phosphate O-acyltransferase)
- APOC3 (apolipoprotein C3)
- APOA1 (apolipoprotein A1)
- LIPA (lipase A, lysosomal acid type)
